Organism: Rattus norvegicus
Source: Gene Ontology annotations
Aspect: cellular component
Evidence codes: IBA biological aspect of ancestor; IEA electronic annotation; ISO sequence orthology

Genes annotated directly (2):
- Rgp1 (RGP1 partner of RAB6A GEF complex): part of, IBA; IEA; ISO
- Ric1 (RIC1 partner of RAB6A GEF complex): part of, IEA; ISO

GO term: Ric1-Rgp1 guanyl-nucleotide exchange factor complex
A protein complex that acts as a nucleotide exchange factor for the GTPase Ypt6p, and is required for fusion of endosome-derived vesicles with the Golgi.
Identifier: GO:0034066
Parent terms: is a guanyl-nucleotide exchange factor complex; part of Golgi apparatus
